chr19 5515022 5602908
Gallus gallus, miEAA, miRBase Cluster precursor

microRNAs (8):
- gga-mir-132a
- gga-mir-132b
- gga-mir-132c
- gga-mir-1666
- gga-mir-1696
- gga-mir-212
- gga-mir-2184a
- gga-mir-2184b
